KSR1 (kinase suppressor of ras 1)
Homo sapiens, KEA3, STRING library

Content: functional partners from STRING

Associated proteins (1361):
A1BG-AS1, ABCC8, ABI1, ABI2, ABI3, ACBD3, ACBD7, ACER1, ACER2, ACER3, ACLY, ACP1, ACTL6A, ACTR3, ADCK2, ADCY5, ADRA2C, AFF4, AGGF1, AGK, AGRN, AGTRAP, AHCY, AHCYL1, AHCYL2,
AKAP1, AKAP12, AKAP13, AKAP5, AKAP6, AKAP9, AKT1, ALB, ALG1, ALG11, ALG1L1P, ALG1L2, ALG2, AMFR, AMH, AMPD1, ANAPC7, ANK3, ANKHD1, ANKRA2, ANKRD17, ANKRD27, AP3B1, AP3D1, APBA2,
APBB1IP, APC, APC2, APOA1, ARAF, ARCN1, ARF1, ARF3, ARF4, ARF5, ARF6, ARFGEF1, ARFGEF2, ARHGDIA, ARHGEF1, ARHGEF12, ARHGEF2, ARHGEF26, ARID2, ARL1, ARL10, ARL11, ARL13B, ARL14, ARL15,
ARL16, ARL17A, ARL17B, ARL3, ARL4A, ARL4C, ARL4D, ARL5A, ARL5B, ARL5C, ARL6, ARL8A, ARL8B, ARL9, ARR3, ARRB1, ARRB2, ARRDC3, ASAH1, ASB12, ASB2, ASCC1, ASPHD1, ATAD2B, ATF3,
ATF7, ATG7, ATIC, ATN1, ATOH1, ATP11B, ATP13A4, ATP13A5, ATP7A, ATR, ATXN2, ATXN2L, AXIN1, AXIN2, AZI2, BAIAP2, BARD1, BARHL1, BARHL2, BARX1, BARX2, BCL2L1, BCL2L11, BCL2L12, BCL3,
BDNF, BIRC6, BMP10, BMP15, BMP2, BMP3, BMP4, BMP5, BMP6, BMP7, BMP8A, BMP8B, BOLA2, BOLA2B, BPTF, BRAF, BRAP, BRCA1, BTRC, BUB1B-PAK6, BZW1, CA4, CA5A, CALR, CAMK2A,
CAMK2B, CAMK2D, CAMK2G, CANX, CAPZA2, CARD11, CASK, CASKIN2, CASP3, CASP8, CAT, CAV1, CBL, CBLB, CBLC, CCAR2, CCDC88B, CCNA1, CCNB2, CCND1, CCNE1, CCNG1, CD209, CD4, CDC16,
CDC25B, CDC25C, CDC27, CDC34, CDC37, CDC42, CDH1, CDH2, CDK16, CDK19, CDK4, CDK5R1, CDK5R2, CDK6, CDK8, CDKN1B, CDKN2A, CDKN2D, CDKN3, CEP95, CERK, CERS1, CERS6, CERT1, CFL1,
CFL2, CHEK1, CHEK2, CHKA, CHKB, CKAP4, CLCN6, CLEC4M, CLIP4, CLK4, CMYA5, CNIH4, CNKSR1, CNKSR2, CNKSR3, CNOT4, COPE, CORO1B, CPEB4, CPLANE2, CREB1, CREB5, CREBBP, CRK, CRKL,
CRLF1, CRTC2, CRTC3, CSK, CSN2, CSNK1A1, CSNK2A1, CSNK2A2, CSNK2A3, CSNK2B, CTNNB1, CTNND1, CTSD, CTTN, CUL2, CXCL8, CYLD, CYP24A1, CYTH1, CYTH2, CYTH3, CYTH4, CYTIP, DAB2IP, DBX1,
DBX2, DCLK3, DDX39A, DDX47, DERL1, DERL2, DERL3, DHRS13, DIDO1, DIPK2B, DIRAS1, DIRAS2, DIRAS3, DLG4, DLG5, DMC1, DNA2, DNAJB1, DNAJC10, DNAJC12, DNAJC27, DNAJC6, DOCK1, DOCK11, DOCK2,
DOCK3, DOCK4, DOCK5, DOK1, DOK2, DOK3, DOK4, DOK5, DOK6, DOK7, DPH6, DRC11, DSTN, DUSP1, DUSP10, DUSP12, DUSP14, DUSP16, DUSP2, DUSP3, DUSP4, DUSP5, DUSP6, DUSP7, DUSP8,
DUSP9, DVL1, DVL2, DVL3, DYRK1A, E2F2, E2F3, E4F1, EDNRA, EFCAB3, EFNA1, EFNA2, EFNA3, EFNA4, EFNA5, EFNB1, EFNB2, EFNB3, EGF, EGFLAM, EGFR, EGR1, EIF2AK3, EIF3F, EIF3H,
EIF4E, ELF2, EMC1, ENPP7, EP300, EPB41L2, EPB41L3, EPHB2, EPHB6, EPHX4, EPS8L3, ERAS, ERBB2, ERBB3, ERBB4, ERF, ERLEC1, ESR1, ESRP1, ESYT1, ETNK1, ETNK2, ETS2, ETV6, ETV7,
EYS, FAM114A2, FAM131B, FAM174C, FAM184A, FAR1, FBH1, FBXL19, FBXW11, FGA, FGB, FGD4, FGF2, FGG, FKBP10, FKBP11, FKBP14, FKBP15, FKBP1A, FKBP1B, FKBP1C, FKBP2, FKBP3, FKBP4, FKBP5,
FKBP6, FKBP7, FKBP8, FKBP9, FLNB, FLOT1, FLOT2, FLT3, FMN1, FMNL1, FN1, FOS, FOXB1, FOXB2, FOXN4, FOXO3, FRAT1, FRAT2, FRMPD2, FRS2, FRS3, FSCN1, FUBP3, FXR1, GAB1,
GAB2, GAB3, GAB4, GAK, GAPDH, GAPVD1, GATA4, GATA6, GDF1, GDF10, GDF11, GDF15, GDF2, GDF3, GDF5, GDF6, GDF7, GDF9, GEM, GIT1, GLUL, GMNN, GNA11, GNA15, GNAI3,
GNAO1, GNAQ, GNB1, GOLM1, GOPC, GPN2, GPS1, GRAP, GRAP2, GRAPL, GRB2, GRID2IP, GRIN1, GRIP1, GRIP2, GRK6, GUK1, GYS1, GYS2, H3-7, HACE1, HDAC2, HDAC5, HELZ2, HERC3,
HERC4, HES3, HGS, HIPK2, HLX, HMGCS1, HNF4A, HRAS, HSD17B2, HSD17B6, HSP90AA1, HSP90AB1, HSP90B1, HSPA4, HSPA9, HSPB1, HSPBP1, HSPG2, HUNK, IBTK, IGDCC3, IGF1, IGF2, IGHV3-11, IGHV3-15,
IGHV3-43D, IGHV4-38-2, IGLL5, IGSF3, IKBKB, IKZF4, IL16, IL17RD, IL1B, ILK, ILKAP, INA, INAVA, INHA, INHBA, INHBB, INHBC, INHBE, INPP5B, INPP5D, INPP5E, INPP5J, INPP5K, INPPL1, INS,
INS-IGF2, IPCEF1, IPMK, IQGAP1, IQGAP2, IQGAP3, IRAK1, IRS1, IRS2, IRS4, ITGA2B, ITGB3, ITPKB, ITSN1, ITSN2, JAK2, JUN, JUNB, JUND, KAT5, KAT6A, KAT6B, KAT7, KAT8, KAZALD1,
KDM5C, KDM6A, KDM6B, KDM7A, KDR, KIAA1549, KIAA1614, KIF13B, KIF16B, KIF1B, KIF1C, KIF20A, KIF20B, KIF21B, KIF23, KIF26B, KIF6, KIT, KLF4, KLHDC2, KLHL18, KMT5B, KNDC1, KPNA2, KPNA6,
KRAS, KRT2, KSR2, LAMTOR2, LAMTOR3, LARP4, LBX1, LBX2, LEFTY1, LEFTY2, LHX4-AS1, LIMA1, LIMS1, LIMS3, LIMS4, LINGO2, LMNA, LNX1, LNX2, LONRF2, LPIN3, LRFN1, LRFN2, LRGUK, LRIT1,
LRIT3, LRRC8C, LRRC8D, LRRK2, LSP1, M1AP, MACO1, MAD2L1, MAGI1, MAGI3, MALT1, MAN1A2, MAP2K1, MAP2K2, MAP2K3, MAP2K4, MAP2K5, MAP2K7, MAP3K1, MAP3K11, MAP3K13, MAP3K15, MAP3K2, MAP3K3, MAP3K4,
MAP3K5, MAP3K6, MAP3K8, MAP4, MAP6, MAPK1, MAPK10, MAPK11, MAPK12, MAPK13, MAPK14, MAPK15, MAPK3, MAPK4, MAPK6, MAPK7, MAPK8, MAPK8IP1, MAPK8IP3, MAPK9, MAPKAP1, MARK1, MARK2, MARK3, MARK4,
MAT2A, MAZ, MBP, MCF2, MCL1, MCM2, MCM3, MCM4, MCM5, MCM6, MCM7, MDK, MDM2, MDM4, MED1, MED15, MEF2A, MEF2C, MEF2D, MELK, MIB1, MIB2, MICALL1, MKKS, MMS19,
MOB3C, MOCS3, MOGS, MPDZ, MPI, MPP2, MPP3, MPRIP, MRAS, MRM2, MRPL16, MRPL38, MSTN, MTA2, MTHFD2, MTHFD2L, MTOR, MTPN, MYC, MYD88, MYLK3, MYO1C, MYSM1, NADK, NAIF1,
NANOG, NAP1L1, NAPA, NCK1, NCK2, NDE1, NDRG1, NDRG3, NECAP1, NECAP2, NEFL, NEGR1, NEK8, NELFA, NF1, NFATC3, NFATC4, NFE2L3, NFKB1, NFYA, NFYB, NGF, NHERF1, NHERF2, NHERF4,
NID1, NIM1K, NKX1-1, NKX1-2, NME1, NME1-NME2, NME2, NME8, NODAL, NOSTRIN, NOTCH1, NOTCH3, NPM1, NR3C1, NRAS, NSDHL, NTF3, NTF4, NTRK2, NUDT10, NUDT11, NUMB, NUMBL, NXF3, OBSL1,
OCRL, OS9, PABIR1, PAG1, PAK1, PAK2, PAK3, PAK4, PAK5, PALS2, PAN3, PAPSS1, PAQR8, PARD3, PARD3B, PARD6A, PARD6B, PARD6G, PARK7, PARP14, PASK, PATJ, PBRM1, PCDHAC1, PDE4A,
PDE4B, PDE4D, PDGFRB, PDLIM1, PDP1, PDP2, PDPK1, PDZD11, PDZD2, PDZD7, PDZK1, PEA15, PEBP1, PEBP4, PELI1, PELI2, PGBD5, PGLS, PHB1, PHB2, PHF7, PHLPP1, PHLPP2, PI4KB, PICALM,
PIDD1, PIGA, PIK3C2A, PIK3C2B, PIK3C2G, PIK3C3, PIK3CA, PIK3CB, PIK3CD, PIK3CG, PIK3R1, PIM1, PIM2, PIM3, PIN1, PIP5K1A, PJA2, PKLR, PKM, PKP2, PLA2G3, PLA2G4A, PLA2G4B, PLA2G4D, PLA2G4E,
PLA2G4F, PLCB1, PLCB2, PLCB3, PLCB4, PLCD1, PLCD3, PLCD4, PLCE1, PLCG1, PLCG2, PLCH1, PLCH2, PLCL1, PLCL2, PLCZ1, PLD2, PLEK, PLEKHA5, PLEKHA7, PLK3, PLK5, PLXNB1, POU5F1, POU5F1B,
PP2D1, PPARG, PPEF1, PPEF2, PPIE, PPM1A, PPM1B, PPM1D, PPM1E, PPM1F, PPM1G, PPM1K, PPM1L, PPM1N, PPP1CA, PPP1CB, PPP1CC, PPP1R12A, PPP1R12B, PPP1R12C, PPP1R16B, PPP1R7, PPP2CA, PPP2CB, PPP2R1A,
PPP2R1B, PPP2R2A, PPP2R2B, PPP2R2C, PPP2R2D, PPP2R3A, PPP2R3B, PPP2R3C, PPP2R5A, PPP2R5B, PPP2R5C, PPP2R5D, PPP2R5E, PPP3CA, PPP3CB, PPP3CC, PPP4C, PPP5C, PPP5D1P, PPP6C, PPTC7, PREX1, PREX2, PRKAA1, PRKAA2,
PRKAB1, PRKACA, PRKACB, PRKACG, PRKAR1A, PRKCQ, PRMT2, PROCA1, PRR12, PRR5, PRR5L, PSMB6, PSMD10, PSME3, PTEN, PTER, PTK2, PTK7, PTPA, PTPN1, PTPN11, PTPN12, PTPN13, PTPN14, PTPN18,
PTPN2, PTPN20, PTPN21, PTPN22, PTPN23, PTPN3, PTPN4, PTPN5, PTPN6, PTPN7, PTPN9, PTPRA, PTPRB, PTPRC, PTPRD, PTPRE, PTPRF, PTPRG, PTPRH, PTPRJ, PTPRK, PTPRM, PTPRN, PTPRN2, PTPRO,
PTPRQ, PTPRR, PTPRS, PTPRT, PTPRU, PTPRZ1, PTRH2, PUS7L, PXN, QKI, RAB11A, RAB11B, RAB12, RAB14, RAB25, RAB2A, RAB2B, RAB39A, RAB39B, RAB42, RAB4A, RAB4B, RAB5A, RAB7A, RAB7B,
RABGAP1, RABGEF1, RABL2A, RABL2B, RAC1, RAC2, RAC3, RACGAP1, RACK1, RAD51, RAD51B, RAD51C, RAD51D, RAD9B, RAF1, RALA, RALB, RALGDS, RALGPS1, RALGPS2, RAP1A, RAP1B, RAP2A, RAP2B, RAP2C,
RAPGEF1, RAPGEF3, RAPGEF4, RAPGEF5, RAPGEF6, RAPH1, RASAL2, RASD1, RASD2, RASGEF1B, RASGRF1, RASGRF2, RASGRP1, RASGRP2, RASGRP3, RASGRP4, RASL10A, RASL10B, RASL11A, RASL11B, RASL12, RASSF5, RBM15, RBM15B, RCCD1,
RDH16, RDH5, REL, REM1, REM2, RERE, RERG, RERGL, RESP18, RFLNB, RGL1, RGL2, RGL3, RGL4, RGS1, RGS10, RGS11, RGS12, RGS13, RGS14, RGS16, RGS17, RGS18, RGS19, RGS2,
RGS20, RGS21, RGS22, RGS3, RGS4, RGS5, RGS6, RGS7, RGS8, RGS9, RHBDF2, RHBDL1, RHBDL2, RHBDL3, RHEB, RHEBL1, RHOA, RHOB, RHOBTB1, RHOBTB2, RHOBTB3, RHOC, RHOD, RHOF, RHOG,
RHOH, RHOJ, RHOQ, RHOT1, RHOT2, RHOU, RHOV, RHPN1, RICTOR, RIMS3, RIN1, RIOK1, RIT1, RIT2, RND1, RND2, RND3, RNF2, RNH1, RPAP3, RPL10, RPL10L, RPL22L1, RPS27, RPS6,
RPS6KA1, RPS6KA2, RPS6KA3, RPS6KB1, RPTOR, RRAD, RRAS, RRAS2, RRM2, RRM2B, RRN3, RSU1, SAE1, SAG, SAMD12, SAMD5, SAMSN1, SASH1, SASH3, SCAI, SCYL1, SDF2, SDF2L1, SDF4, SDR9C7,
SEC16B, SEC23A, SEC24C, SEC24D, SEMA4D, SEPHS1, SEPHS2, SET, SETDB1, SFN, SGK1, SGK3, SGMS1, SGMS2, SH2D1A, SH2D1B, SH3D19, SH3PXD2A, SH3RF1, SH3RF3, SHANK1, SHANK2, SHC1, SHC2, SHC3,
SHC4, SHOC2, SIL1, SKAP1, SKP1, SLC11A1, SLC11A2, SLC25A16, SLC27A1, SLC27A2, SLC27A3, SLC27A4, SLC27A5, SLC27A6, SLC35A3, SLC6A17, SLC7A1, SLC9A1, SLC9A2, SLC9A3, SLC9A4, SLC9A5, SLK, SMAD4, SMARCA2,
SMARCA4, SMARCC1, SMG1, SMPD1, SMPD2, SNAP91, SNCA, SNCG, SND1, SORBS3, SOS1, SOS2, SOX2, SPAG5, SPAG9, SPECC1L, SPEN, SPRED1, SPRY1, SPRY2, SPTBN1, SPTBN2, SRC, SRF, SRP54,
SRSF7, SSH1, SSH2, SSH3, SSR3, STAT1, STAT3, STAT5A, STAT5B, STK10, STK11, STK11IP, STK38, STK40, STMN1, STRN3, STXBP5, STXBP5L, STYX, STYXL1, SUPT6H, SYNE1, SYNGAP1, SYNJ1, SYNJ2,
SYNJ2BP, TAB1, TAF1, TAF1L, TAF7, TAF7L, TAMALIN, TANC2, TBC1D1, TBKBP1, TENT4A, TEX29, TFRC, TGFB1, TGFB2, TGFB3, THEM4, THSD4, TIAM1, TIMM50, TJP1, TLN1, TLR2, TLR4, TLX1,
TLX2, TLX3, TMEM109, TMEM120B, TMEM132A, TMEM151B, TMEM201, TMPRSS3, TNF, TNK1, TNK2, TNR, TNS1, TNS2, TNS3, TP53, TP53RK, TPT1, TPTE, TPTE2, TRAF1, TRAF3, TRAF4, TRAF6, TRAF7,
TRAK1, TRAP1, TRIB1, TRIB2, TRIB3, TRIM23, TRIM24, TRIM33, TRIM39, TRIO, TRPC4AP, TRRAP, TSC2, TSSK1B, TSSK2, TSSK3, TSSK4, TSSK6, TUBA1C, TUBB8, TWF1, TXNDC16, TXNDC5, TXNDC9, UAP1,
UAP1L1, UBE2A, UBE2B, UBE2C, UBE2D1, UBE2D2, UBE2D3, UBE2D4, UBE2E1, UBE2E2, UBE2E3, UBE2G1, UBE2I, UBE2J1, UBE2K, UBE2L3, UBE2L6, UBE2N, UBE2O, UBE2R2, UBE2S, UBE2T, UBE2U, UBE2W, UBE2Z,
UBE4A, UCK2, UGCG, UGP2, UHMK1, USH1C, USP12, USP32, USP46, USP47, USP7, VAPA, VAV1, VAV2, VAV3, VCL, VDR, VEGFA, VENTX, VPREB1, VPS33B, VPS35, VRK1, VRK2, VRK3,
VWF, WAS, WASL, WDFY4, WDR64, WDR83, WDTC1, WEE1, WEE2, WHRN, XRCC3, YES1, YWHAB, YWHAE, YWHAG, YWHAH, YWHAQ, YWHAZ, ZBED1, ZBED4, ZBED6, ZBTB21, ZBTB7A, ZC3HAV1, ZFAND3,
ZFAND4, ZFAND5, ZFAND6, ZFYVE1, ZFYVE19, ZHX2, ZMYND8, ZNF215, ZNF512B, ZNF618, ZNF622
